Set: TG(15:0/20:3n6/22:1(13Z))
Species: Homo sapiens
Database: Harmonizome dataset HMDB Metabolites of Enzymes
Link: http://www.hmdb.ca/metabolites/HMDB43494
Set type: metabolite
Association: protein-metabolite associations by manual literature curation
Measurement: association by literature curation

Genes (34):
- LIPG (lipase G, endothelial type)
- CEL (carboxyl ester lipase)
- LIPF (lipase F, gastric type)
- APOA1 (apolipoprotein A1)
- CETP (cholesteryl ester transfer protein)
- PLB1 (phospholipase B1)
- PNLIPRP1 (pancreatic lipase related protein 1)
- MGLL (monoglyceride lipase)
- DGAT1 (diacylglycerol O-acyltransferase 1)
- APOA5 (apolipoprotein A5)
- MOGAT3 (monoacylglycerol O-acyltransferase 3)
- LPL (lipoprotein lipase)
- MOGAT1 (monoacylglycerol O-acyltransferase 1)
- PNLIPRP2 (pancreatic lipase related protein 2 (gene/pseudogene))
- CPT1A (carnitine palmitoyltransferase 1A)
- MTTP (microsomal triglyceride transfer protein)
- LIPA (lipase A, lysosomal acid type)
- PNPLA4 (patatin like domain 4, phospholipase and triacylglycerol lipase)
- CES1 (carboxylesterase 1)
- CPT1B (carnitine palmitoyltransferase 1B)
- LIPC (lipase C, hepatic type)
- SLC27A1 (solute carrier family 27 member 1)
- APOC3 (apolipoprotein C3)
- CD36 (CD36 molecule (CD36 blood group))
- PNPLA3 (patatin like domain 3, 1-acylglycerol-3-phosphate O-acyltransferase)
- DGAT2 (diacylglycerol O-acyltransferase 2)
- LIPE (lipase E, hormone sensitive type)
- PNLIP (pancreatic lipase)
- CPT2 (carnitine palmitoyltransferase 2)
- APOA4 (apolipoprotein A4)
- MOGAT2 (monoacylglycerol O-acyltransferase 2)
- APOE (apolipoprotein E)
- P4HB (prolyl 4-hydroxylase subunit beta)
- APOB (apolipoprotein B)
